NONHSAG027516
Homo sapiens, miEAA, NPInter mature

microRNAs (3):
- hsa-miR-138-2-3p
- hsa-miR-668-3p
- hsa-miR-224-5p
